Organism: Homo sapiens
Source: GTRD 20.06 (part 5 of 8)
Method: at least one ChIP-seq meta-cluster of the factor in the promoter, -1000 to +100 bp from the transcription start site

Bound genes, continued:
AC084211.1, FRAS1, DIO3, DYNLT1, PTENP1-AS, PIGZ, DDX19A-DT, FRMPD1, ZBTB44-DT, PDE7A, ENSG00000274874, LSM2, TMEM260, LTB4R, HSP90B1, PLA2G7, NFKBID, SNAPC4, GK5, MIPEP, UBC, AC120349.1, RXYLT1, LOC730098, NKAIN4,
ENSG00000248909, NMRK1, LIN52, TM4SF4, ARMCX3, ENSG00000283156, LOC100288637, LOC124900193, SHANK2, DHCR24, MIR100HG, ATP9B, AIM2, TMEM178B, MAP4K3, PLA2G4C, CBX3, TRMT61A, AC009558.2, LINC02372, FAM78A, ZNF319, SENP1, SP4, ANAPC4,
TRBV23-1, SEL1L3, RN7SL160P, CLDN1, RPS2P47, ZMYND8, ZNF577, RLIG1, AC008870.3, TRIL, BOLL, H2AZ2-DT, TMEM123, FYB2, ENSG00000267203, ENSG00000278876, AC095059.1, ZNF543, DCP1A, PCSK2, LINC01276, CPS1, C8orf48, FHIP2A, ZNF124,
LOC105372710, EXOSC3, ENSG00000259430, SMG1P3, AL138831.1, FAM53B-AS1, DCTN3, MBD3L1, MID1IP1, MRPS10P1, MYOM1, FOXRED2, ENSG00000283257, AC010327.5, AC068790.6, HP1BP3, MIR5087, UEVLD, ENSG00000275801, TFAM, ZNF420, ENSG00000151067, SP1, CKAP4, CDK4,
ENSG00000266013, CDKN1C, LOC100130612, STIM2-AS1, PIR, ENSG00000239881, S100A1, ENSG00000236341, CCDC69, TSKU-AS1, AL499627.1, ENSG00000230249, SLC12A5, ENSG00000275071, ENSG00000264630, SV2A, SMYD2, ITGB3BP, TRIM21, PSMC6, CNTD1, FOXRED1, PPP1R13B-DT, MOGS, PCDHB3,
RPS7, GNL2, SLAMF9, ARL4A, PTGER2, RXRG, MIR3124, MSANTD1, AC004156.1, GPX1, JUP, TIPIN, CFAP73, PTCHD1, RPL34, PAK1IP1, CTNNAL1, BCRP3, AC005486.1, TRAPPC4, IFTAP, SIN3B, SCN1B, ENSG00000223546, ENSG00000278218,
EIF4A2, SNX2, RPS26, ASIC1, MIB1, SGTB, TUT1, ZNF461, MT-TQ, LCE1E, FBXO21, AC002398.1, HEBP2, SLC8A1, CABP5, AGPAT2, ENSG00000255136, MIR7-3HG, AC082651.4, EN1, PIGB, PODXL, PFN4, FGFR1, FRG1,
ALDH2, RNF128, ZNF354B, LINC00939, HEATR5A, RNA5SP324, ESR2, ENSG00000200649, THEM6, CSAG1, MAP4K5, HIST2H2AA4, ENSG00000230980, SHARPIN, AC132872.2, UBE2V1P4, MIR3671, LINC00690, SIM1, SCAMP1, MIR4767, RNU6-1028P, ENSG00000269403, DNMT1, TSTD1,
AC108102.1, FAM229B, SELENOK, SGO1, HMBOX1, CCND2-AS1, HEATR5B, MAP4K3-DT, CEBPA, CLCN7, SNORA70, RN7SL630P, B3GALT6, SLX9, DNAJC5B, ENSG00000261242, ERI3, ZNF358, ORAI3, CUL5, DNAJC7, HINFP, RAB11B, SIAE, RN7SL33P,
ALG9, RALY, AC016700.3, ENSG00000276067, AL109811.4, AFF1, LINC02609, DIMT1P1, ZFP30, INSYN1, SORBS2, RHAG, CYCSP52, ENSG00000261514, ENSG00000253695, ENSG00000145075, SMCHD1, MIR762, TFAP4, MRFAP1, SMAD3, SIRT6, RNU6-8, CT45A1, RPL35AP6,
SNRPD2, LOXL1, ZNF484, METTL5P3, TNFRSF9, SLC38A1, RAB4A, TAF5L, CIAO2A, ENSG00000279586, INTS2, Z98200.1, UBIAD1, AC092807.3, AP000640.1, ZNF708, ERAL1, SLC7A5P1, MZT2B, MAP3K4, CFAP141, FRMD8, MIR6821, LINC02882, MTMR7,
EDEM3, ENSG00000223725, CDR2-DT, ENSG00000244513, ENSG00000224092, ENSG00000256825, ENSG00000273331, UBXN6, AL353708.3, DDX41, FAABTP, ENSG00000225173, GAPDHP54, CGN, LRFN2, AC008250.1, BDH2, RRAGA, ENSG00000276528, SMIM29-AS1, RGS8, ARHGAP42, SIAH3, FAM47E, ASIC4,
LIMS2, ENSG00000175841, ENSG00000268173, HSPH1, FAM241A, DNAAF10, ENSG00000176222, ADCY7, NLGN2, AL021393.1, AC078795.1, DCXR, TTC21B, TLNRD1, SRSF2, ZSCAN25, KBTBD2, MTUS1-DT, ENSG00000225808, ENSG00000279259, KRT8P52, NNAT, ENSG00000224032, LINC01605, ENSG00000263809,
SIRT1, ACE, ENSG00000248925, SNORD23, SLC19A1, ENSG00000274922, DMXL1, ENSG00000274605, CWC27, MAD1L1, ENSG00000269014, FAM86GP, AL772337.2, AL135905.1, AC005479.1, ENSG00000255007, RSPH4A, ASTN2, GASK1B-AS1, ACSL6, ZNF30, THOC1, TNRC6B, ENSG00000201640, TIMP3,
HNRNPF, TRAFD1, SCARNA3, MIR4638, DNAJC5, LMLN, LOC105369187, MTATP6P21, SLC1A5, LINC02125, MRPS30, HDGFL3, TNPO2, AGAP2, TMEM138, MIR3619, WASHC4, PPP3CC, RPL41P2, LTBP3, TYMP, MCRS1, AP006333.1, TPK1, SPHK1,
PCM1, DEGS1, B9D2, RPL7AP83, KF456478.1, ACTL6B, TBCCD1, PPP1R18, ALG1L9P, AC025766.1, C8orf44, UBE2B, ARHGEF37, RNF7, DTD2, ENSG00000266824, RN7SKP277, MIR3153, AC064799.2, AL590822.1, DIP2A, AL078605.1, AL022157.1, GSE1-AS1, CDK1,
RN7SL760P, ZMYND11, ENSG00000270419, CNOT10, FAM24B, AC245014.1, MAN1C1, CNOT11, PRDM10, MBOAT1, RAB4A-AS1, SNORD24, ENSG00000247317, MRPS6, KRABD2, EHD4, ENSG00000271918, AP4E1, REDIC1, RTL5, XRN1, LINC01409, AL139288.1, AL662884.1, ENSG00000278448,
IGLV6-57, NINL, ELF3, TMED7-TICAM2, AC015849.2, NCAPH2, AC034102.6, REC8, LEMD2, LIX1, MIR6728, CDR2L, FGGY, ENSG00000249539, SEPTIN7P9, PRH1, NDUFAF5, ENSG00000178882, APOL2, STK35, ANKRD17, DERL1, ARHGAP4, ENSG00000269921, IFI44L,
CDH15, RPS2P46, PHKA1, ENSG00000283142, ENSG00000266036, GNS, MCOLN3, ZNF384, SNORA17A, UQCRB-AS1, ENSG00000231909, TRBV25-1, ENSG00000279093, BAIAP2L1, ATP6V1E2, FAXC, AC051619.4, DOK7, AC068385.1, ITGB2, PABPC1, FOXD1, MAGIX, RPL21P130, GACAT2,
DNASE1, TGDS, AC005288.1, UBA7, ARHGEF26-AS1, BTN3A2, ADAM22, HEBP1, SOCS5, ARF3, HAND2, SNORA74A, STARD7, PLEKHB2, MAP2K2, AC010319.5, RN7SL784P, NAV2-AS4, AC019131.2, DPPA3P6, ENSG00000279369, SEPTIN11, MIS18BP1, ENSG00000272562, IST1,
ENSG00000265313, IFI35, RNU2-11P, KCTD16, ZNF563, SLC44A4, FAM162B, RINT1, AL049840.4, KCTD10, AC010997.3, ALOX5AP, AHI1-DT, AC008406.2, AL157373.2, SOCS6, ADORA1, ENSG00000144785, ENSG00000269303, ENSG00000260101, LINC02511, CLNS1A, OS9, AC018742.1, RRBP1,
ENSG00000278708, MAGED1, USP27X, ENSG00000283352, AC009088.2, FMNL2, RAX2, MS4A15, ZFAND3, SPRY3, VPS39, ENSG00000249590, SPRY2, CES2, ENSG00000257228, AC008750.5, RTKN2, ACVR2B, OSBPL9, UTP3, GATA5, DOCK7-DT, ACSS3, AC027287.2, SNX19,
TAF1C, LOC124904411, GUCA1B, ENSG00000228056, CLN8, NFATC2IP, DEDD, LRRC40, CPEB2, MIR3181, UTP11, LINC00486, CCDC6, ENSG00000279781, MAP9, HOXC9, KATNIP, AC078909.1, MGC16275, SUPT3H, YLPM1, FZD3, SLX4, MCIDAS, NAT9,
SP110, OR5P4P, EIF4E, MEF2A, TSC22D4, AGO2, CTB-30L5.1, TDP2, IVD, AL603840.1, PKIA, ENSG00000251003, AC092155.1, HIP1R, ENSG00000213025, ENSG00000165121, MRPS5, KIF4A, KLHL3, ENSG00000283189, LOC105372430, ENSG00000279792, NEFH, CFAP53, CHST14,
LYSET, AL035420.3, C1S, ENSG00000280225, RANBP3-DT, ENSG00000244286, PPHLN1, MAGEA12, CCDC22, ASAH1, TRD-AS1, ENSG00000233547, AP000864.1, HDAC8, HES1, SNHG33, RNU6-476P, STPG3, SLCO3A1, CSF2RA, BCAP29, ENSG00000257355, MAP3K4-AS1, CALR, LINC01275,
ENSG00000259251, SNORD14B, VAMP1, OLAH, SCARNA16, ZBED8L, TOP1MT, DNAAF2, AGBL5, AC098479.1, C5orf34, VPS33B, AC007686.3, ENSG00000280040, PKM, HERC4, BTRC, RDH10, ENSG00000236153, GFPT1, RPL37, CRYBG2, RFT1, DLL1, CA11,
SAAL1, CFAP97, AL357140.2, AC026462.4, RBM15, RPS15P7, MT-TT, LOC105372705, LINC01775, RBL1, SPTA1, MINCR, ENSG00000248693, SGCD, RCAN2, ESD, ENSG00000270726, DRD4, PUS10, ZNF879, LINC00869, HCFC1, MXI1, RYK, H1-9P,
LINC00620, UTY, SNORA71A, FRG1BP, MCPH1, PPCDC, TRAF3, PCNT, HIST2H2AA3, LONRF3, LRIT1, ENSG00000279799, RUFY2, ENSG00000258748, SLC25A36, HSPA4, CCDC124, AC073508.3, INKA1, WSCD1, AC078777.1, COG6, GET1, ENSG00000253552, NDUFA9,
POP1, EFHD1, DND1, GRPEL1, ENSG00000223653, ZNF428, ZCCHC7, RN7SL426P, METTL9, NANS, DGKQ, ENSG00000254067, B3GALNT2, HACE1, MCCC2, ENSG00000279576, ETHE1, QTGAL, ZACN, PCBP1, PSCA, PTGES2, ENSG00000241456, CGGBP1, MIR5008,
ACY1, MAK, RBM6, MEF2C, AP003128.1, ENSG00000281192, GIPR, NIT1, BTN2A3P, MAPRE2, ZNF526, KCNT1, LOC101928053, CSGALNACT2, TTLL7, GMPR, LOC101927259, PCBP2, C17orf114, CASTOR3P, UVSSA, TBC1D17, MICU3, LRRC34, RHOBTB2,
ITGB1-DT, S1PR5, ENSG00000239443, ERLIN2, TNNT1, KANTR, FAM168B, KDM2B, SS18, FN3K, ZNF354C, MTDH, MIR6126, ACP4, LINC01111, ERICH6-AS1, ZNF443, ENSG00000260338, TIMM8A, SP3, ID2, ENSG00000230160, IGSF11, MOCS3, TATDN1,
ZBTB42, RNU6-494P, PNPT1, ENSG00000184220, LYRM7, AC078883.2, OLFM2, PCDH8, LIFR, AC136777.1, ENSG00000260910, PPIF, BATF3, C4orf46, TMEM43, ENSG00000242488, ENSG00000249650, CD101-AS1, PROSER2-AS1, ENSG00000267048, POU3F1, TPR, ZNF91, FHIP1A, ACTR1A,
CCDC146, CADPS, PPIL3, OLA1, KCMF1, AC009163.7, SMAD2, RHOT2, SDCBP2, CBX6, ARHGAP11B-DT, NCF2, COPS4, MIR532, ENSG00000233236, DNAJC9-AS1, AL365205.3, ERV3-1, SERPINB8, TXNIP, AL031186.1, ENSG00000277732, C1QTNF1, SLBP, STXBP5-AS1,
ENSG00000236869, SATB2, PGPEP1, RN7SL452P, RPN2, HSPBAP1, MON2-AS1, MCF2L, SUGT1P3, CCER2, ENSG00000254286, EHD3, ENSG00000259467, ATG7, RGL2, ENSG00000244619, DYRK3-AS1, AC007861.2, RNU6-31P, TLDC2, TSPAN12, ENSG00000235494, QRSL1, TASP1, DRG2,
ENSG00000124224, NUP85, BACE1, Z94721.1, LOC101929268, H1-10, MVB12A, STX5-DT, RAB13, C5orf15, MRPL10, ART3, SNORD12C, SYT1, YJU2B, ENSG00000279114, FJX1, CREG2, OPA3, NPM3, ENSG00000279243, HIP1, ZFYVE27, ATXN2L, LINC01012,
FAR2-AS1, NEK3, GLT8D2, AL133368.2, ENSG00000229766, SLC66A3, TRPM1, NDUFA3, BRWD1, TPD52, ZNF280B, DHX33, HOXA1, ENSG00000276206, ZBTB44, TAF8, ELAC1, CEACAM19, PELI2, FBXW9, AP001160.3, NTPCR, APLP1, LINC01003, TTC32,
PPP1R12C, FAM217B, SIK3, SNRPE, TMEM82, PLRG1, RBM38, VWA3B, NBPF14, STIM1, TFIP11-DT, EXOSC5, GDI2, STON2, AC023669.1, CKLF-CMTM1, WHRN, KIF22, CUL7, ENSG00000248702, ERICH6B, MIR3143, SNORD25, MET, DNAJA3,
RPL18A, HPRT1, RNU1-91P, SRGAP1, CDYL, MIR3074, ANXA4, OSBPL10-AS1, KIAA1143, EBNA1BP2, CEP85, SLC38A6, METTL2B, PPP2R5E, MYO9A, INTS10, MIATNB, LCN10, STK26, AC079336.3, NEURL3, COPS6, GMPPB, C9orf163, ENSG00000243810,
GPR27, VCAN-AS1, DCUN1D2, SUV39H1, NDRG2, AC100782.1, FSD1, OSBPL10, ZSCAN1, SNORD59A, KCNH4, AC068790.7, LARP4B-DT, AC025257.1, TMEM109, CARMIL1, ENSG00000256248, KISS1R, MIA2, ABAT, FLT3, PIN1, ZNF568, PARGP1, AC067960.1,
CENPS, ZNF845, ENSG00000273291, IGKV3-7, TSHZ2, RPAP2, GSAP, PKD2L2, BBS7-DT, NBPF3, LOC124904115, SYN2, GREM2, LMX1B, AMPD3, MCTS1, DENND4B, PKD2, HRCT1, PHF8, KIAA1549, LOC101928525, SNX27, LRRC49, CFAP410,
RRP15, ENSG00000248374, ENSG00000251675, ENSG00000279752, SETD2, MYG1, AC074044.1, PSME3IP1, AC139493.2, ICAM3, ZNF85, AP003119.3, LRRC38, EFR3A, C3orf85, SOD1, TMEM108, OGFOD2, LOC105371279, ENSG00000250835, TRMT61B, RNU6-701P, E2F4, NPRL3, B4GALT1,
FAM81A, TRIM46, RPL36AP48, ENSG00000176933, CRLS1, AC242426.2, CBFA2T2, ENSG00000263063, AC013451.2, SMIM45, ENSG00000267952, ENSG00000262728, LOC101929408, PPFIA4, E2F7, IRF7, LSP1, CHD3, GREB1L, ENSG00000259349, PIN1-DT, TRPM8, DIRAS2, AKAP11, LOC105369329,
GLG1, TGIF2, MRPL3, LENG1, MTRR, RNU6-552P, DLST, PLK1, RUSC1, EPHA2, STK40, BTG3, ENSG00000224579, AC093904.1, LINGO1, CUX2, ENSG00000271412, PAH, ENSG00000270069, PLIN4, SUGT1P4-STRA6LP, CGNL1, ENSG00000171483, ENSG00000225446, PIGH,
AC243571.2, TCFL5, PCDHB16, LCMT1-AS1, DAW1, ZFP37, URM1, FBXL7, VPS18, BARHL1, HSBP1L1, KIF5B, PRR5L, CCDC167, SEMA4D, ZSCAN23, COL6A1, HMOX1, TLN1, FAM91A1, ENSG00000238290, AIMP1, TM4SF19-AS1, C1orf52, NUP54,
SAMD7, LSM14B, SLCO5A1-AS1, ENSG00000258754, MFAP3, ENSG00000264920, IFITM5, ACOT7, PPP3CA-DT, GLOD4, YIPF1, RAB33B, TERC, KCNE4, SMPD1, LINC01782, ENSG00000248161, ATAD2, KHSRP, SYT9-AS1, CMPK1, ENSG00000267506, C8orf82, AL355297.3, SPINK4,
IKZF5, FGD6, AC103952.1, AC020659.2, ENSG00000239523, ZNF264, GPRC5B, PEX19, ZNF699, AL049829.2, PGM2, ZNF528, AC091185.1, VPS35, HNRNPR, AL451085.1, CTSB, ENSG00000223006, GNGT1, ELL2, KLF14, GIGYF1, TGFBR2, LINC01287, PSMC4,
ARID2, NFIA, WASL, ENSG00000272259, GATA2, MIR5191, NFYB, GALNT15, TBC1D16, MBNL1, NDUFA10, MSANTD2, HMGXB4, ENSG00000261717, ZNF623, RPGRIP1, MRPL55, AL096814.1, LOC107984643, MIR4690, ATP5MFP1, ECE1, RAB35-AS1, LDLRAD3, ENSG00000279812,
ILDR2, EME1, CAP1, AL158211.3, LRRC8C, DOT1L-AS1, LINC01864, TAL1, RNU6-1115P, LOC100996660, ENSG00000279716, THUMPD1, TSLP, YWHAE, ZNF207, VTI1A, PACSIN3, ENSG00000244676, PAOX, EMG1, WDR47, ABCB6, ACLY, LINC00607, THAP1,
ABHD14B, ENSG00000280435, LOC105372725, MGLL, ENSG00000225727, NFATC4, MYBL2, SARS1, RNF13, AC009061.1, MAJIN, RAB1A, MRPL52, STAG3L4, SREBF2, C1QTNF6, ENSG00000164053, LRIT3, TMEM41B, LINC01278, SPATA2, HMGB3P22, HDX, ICAM4-AS1, DEXI,
BIN1, TTBK2, SKA2, P2RX6, AP1S1, WDR83OS, SLC39A13, PRKAB1, SEBOX, Z95331.1, NDUFV1-DT, RNA5SP21, MAGEB2, CORO7-PAM16, CLPB, RREB1, AC106028.4, UGDH-AS1, NECTIN3, LOC124907878, SUFU, AC020718.1, WSCD2, GCLC, FAF1,
STX2, AP000769.2, ZNF575, LINC02762, ENSG00000240759, SPIN3, NUDT7, FER1L4, ENSG00000280416, CHKB-DT, YAP1, USP6NL, LINC02851, EFEMP2, ENSG00000271474, FOSL2, ABI1, PPP2R2A, ENSG00000229389, RHEB, HAP1, GARNL3, ATXN2-AS, CCDC85C, PTP4A3,
ACTMAP, CATSPERQ, MAX, RPL23P3, REV3L, SNORD102, CTNNA2, ENSG00000275646, ANTXR2, STT3B, LOC100130357, SECISBP2L, TRAF7, STX11, ITGB4, ENSG00000269388, PEG3, BRI3BP, LOC102723834, CLCN6, SLC39A10, LINC00896, AC023034.2, SEC24B-AS1, EIF4ENIF1,
HLCS, FKBP10, ANP32A, CENPA, ENSG00000279613, TRIM56, TRO, PRR19, ESPL1, ENSG00000267778, NES, PLAC8, HM13, EXO5, CAB39, ANKRD24, AC005041.3, WNK3, ENSG00000174495, H1-2, CLMP, SLC12A4, DUSP6, ACTR3C, ENSG00000230068,
CORO1B, CCNG1, PPIL2, TMED9, C12orf42-AS1, KCTD1, MIR548D1, ATP2A1, NSA2, ENSG00000257252, ENSG00000274798, ENSG00000228404, TRIB1, GFI1B, TMEM45A, BACH1-IT1, LOC105373175, NUP93, MIR193BHG, AC008734.2, AL512380.2, UBE2C, DYNC1LI2-DT, ADD3-AS1, LOC100533631,
ENSG00000279197, MED7, NR2C2AP, KCTD7, SNORA80B, BRD10, HPGD, SPTLC1, SLFNL1-AS1, RWDD2A, NEDD1, ANKEF1, AL357314.1, RGS16, EEF1A1P23, ATXN7L3, CFAP263, ENSG00000267188, TCIM, ENSG00000260742, ENSG00000226352, LOC124900376, OSBPL5, C1GALT1C1L, ERI1,
C2CD5, TRAJ7, PIK3R3, POGLUT2, DHX9, POLR3F, SNORA63B, C5AR1, MAP3K8, TMEM63A, AC114956.3, WNT10A, NELL2, C2orf92, RTL6, SVOPL, SRSF1, ZNF565, TMCC2, H2AC14, TMEM74B, ENSG00000232196, NPM1P40, SYNPO2L-AS1, ENSG00000202344,
MYZAP, ALKBH3, ENSG00000246334, RABAC1, MTATP6P20, CAMKMT, PPP1R15A, FOXP1, C14orf119, CADM2, LOC101929566, AC013731.1, FGFR1OP2, MICALL2, SNORA78, ZNF2, ANKRD36, SNORA71C, TMEM182, PCGF1, TAF5, SNORD18B, ENSG00000229228, MKNK2, ENSG00000125695,
AXDND1, TSSK6, ENSG00000243300, CCNYL1, ENSG00000246596, CCDC28A-AS1, PRTFDC1, LINC03065, ENSG00000271380, QTRT1, RPS3AP34, ERC1, NDUFA5, DDX53, CSPG4, MIIP, SIN3A, MCAT, SPCS2, MRPL45, AC024619.2, DDX50, ENSG00000252787, LINC01606, ZNF221,
UBXN8, CCS, CLDN2, KCTD15, AC087521.3, RNU6-781P, RESF1, RN7SL16P, RNPC3, OSTC, C11orf68, ENSG00000244627, SCHLAP1, BCDIN3D-AS1, CNOT7, LINC02724, IPO7, IQGAP1, CALM3, PPP2R5B, TEX2, LEPR, NOP14, CDC73, HIF1A-AS3,
AC007375.3, EEF1GP6, NR1H2, PITPNA-AS1, NBPF25P, FASTKD4, CCNK, ANKRD33B, ARFGAP1, ENSG00000213228, CHORDC1, SAMD4A, ATP13A2, SLC5A4-AS1, HARS2, ACER2, ALKBH4, ENSG00000246851, ENSG00000268061, CSTF2, ZNF362, GABPB1, H4C2, VAMP7, MICALL1,
PVR, LARP1, MIR33A, IGHV3-66, BBS7, ZDHHC1P1, TENT5B, RUMY4, ENSG00000279722, MTFR1L, LRRC37B, MIR223HG, ENSG00000267598, BTN2A1, PPP1CC, DLX4, MIR4479, PUS1, PLPP5, ENSG00000273512, TRIQK, ZNF624, FEZF1-AS1, PREX1, TPRX1,
TRIP4, MAML3, QRFP, RUNDC1, C15orf40, ZNF438, SCAMP1-AS1, NCBP2, AL353801.3, ATP5F1B, PRDX2, SNX12, FAM86C1P, CHIC2, SNRNP25, GSDMD, TRAK1, CENPS-CORT, EHBP1, MAST4, RBCK1, PABPC4-AS1, MCHR1, POLR1F, SEMA5B,
ENSG00000204709, ENSG00000279507, NLRP1, TXNDC5, CES1, ENSG00000279031, MIR2113, PEA15-AS1, ENSG00000277859, PLEKHG2, SYPL1, ENSG00000261884, RPRD2, ENSG00000240868, MYO3B-AS1, RNU7-23P, RECQL4, MIRLET7A1, BCL3, TMEM14A, UAP1, AC129492.2, PKIG, ENSG00000234629, COMMD10,
PAXBP1-AS1, MLPH, SEPTIN7, UTS2, ENSG00000244301, SUMO3, DIP2C, SNPH, ANXA9, ENSG00000230673, GRK4, PDSS1, PURG, ING4, SCHIP1, LINC00358, PSMG1, ZNF677, ST8SIA1, SCYL3, ZNF843, MTCO3P20, PSD3-AS1, MUSTN1, BNIP3P26,
HOXA11-AS, PFDN6, ATXN7L1, RGS7BP, TLN2-AS2, ENSG00000279539, ERVK3-1, ASB6, TEKT1, MIR4258, MIR4257, RAPGEF4, PLD2, ACTL6A, CDCA3, AC068295.1, ENSG00000206854, NALF2, SP5, GAS1RR, HINT1, SPACA6, ENSG00000260927, PLEKHJ1, PDCL3,
PNPLA6, CDKN2AIP, RARA-AS1, INA, SLC16A13, S100A16, ZNF785, MIR98, AC008572.1, SMIM10L1, ARL16, ENSG00000266950, LATS1, GH2, AL352984.1, ENSG00000272721, MYO1D, AL357052.1, MLLT6, MIR6720, PURPL, ERAP1, VASH2, ENSG00000267002, ENSG00000253691,
BRD3OS, EPM2A, TMEM253, ZIC3, AC123595.1, CREBRF, AC007529.1, FBXL14, CNTLN, ENSG00000270344, CBR4, ENSG00000230457, FLOT1, ACTN1, DMGDH, ENTREP3, LRRC34P2, KCNK10, AC091588.2, ENSG00000234350, UGGT1, PAXBP1, SET, IQCE, CA1,
MIR1258, ENSG00000261823, SLC35E4, ZFP41, CCDC77, HAPSTR1, SATB2-AS1, DLGAP1-AS6, NAPEPLD, ZBTB3, STK36, HELZ2, NCS1, AC068726.1, ENSG00000272989, ENSG00000224467, DLAT, AMPD2, SLC9A3-OT1, LCA5, MIR5695, CARM1, LINC01516, INTS12, LOC646012,
CFL1, LOC124902847, ZC2HC1C, COL6A2, LINC02703, MEIOC, LINC01885, TUBGCP2, CASP2, ENSG00000224311, AC022201.2, YIPF5, ARMC2, SLC6A13, ANKRD42, ENSG00000231991, SPTBN1, NME1, HNRNPUL2, CLTC, KCTD20, CLU, ELF2, AC073641.1, CTDP1-DT,
SLC25A29, SLC16A2, ENSG00000243766, AC003035.2, CXXC1, HSD17B14, BTD, PHRF1, ZNF474, CHRNG, ENSG00000100101, OGDH, NR1D2, MVK, NKX2-3, MRPL9, TM6SF1, MAP2K4P1, ENSG00000242440, AL122035.2, LINC00665, ENSG00000259221, CACNG2, ENSG00000261281, GRHL2,
LINC02213, CDON, SLC7A7, LINC01386, POLI, CHP1, SHROOM4, PCDH10-DT, ZIC4, ENSG00000257126, PRDM10-DT, EIF3J-DT, ZSCAN10, TCF20, PLEKHB1, RN7SKP179, HLA-DQB2, AC103564.1, AHCTF1, AL138767.1, BUD31, DNAJC6, AP004609.1, PLBD1, LBR,
RNU6-107P, CISD2, GPR162, SELENOF, LINC00964, RPS10P9, CCZ1P1, PCBP1-AS1, MED21, EEF1A1P10, AL513327.3, AC008731.1, ENSG00000279271, AC114810.1, HOXA6, COX20, MIRLET7F1, ENSG00000273373, RALGAPB, MIR4312, ARL8B, SART1, KBTBD6-DT, ZNF585B, LRRC39,
TMEM8B, OR6K4P, ENSG00000223559, BMP2K, ENSG00000225670, PARP3, IPO9, BRAF, TPP2, AKAP12, ADHFE1, MIR4646, DEK, CZIB-DT, TTTY15, ENSG00000255552, LOC124904152, ENSG00000251569, TMEM70, CSAD, EVC2, CCDC142, TSGA10, MTX3, CHTF8,
USP48, ENSG00000281938, CCDC32, LOC105375166, C1orf21-DT, SLC38A10, RPS10P1, TUBB4A, PCSK4, SNORD14A, ADSS1, USP16, ZNF92, TACC1, ENSG00000265888, NUP210, RELB, BCHE, PIGC, MBIP, CTNS, MAPKAPK2, CEP85L, ATP8B4-AS1, AC090559.2,
ALG14, ZBED6, AC010333.3, VWA8-AS1, RALGDS, SNORD54, MPLKIP, PAGR1, ZNF263, ATP6V0E2, SLC25A4, OLMALINC, ENSG00000241572, AL157392.3, CAPN10-DT, ZRANB2-DT, SETDB2, ITGA7, CLVS1, IGFBP5, LIF-AS2, CEP70, CAPG, LAS1L, ZNF10,
GALNT7-DT, SMYD1, NUB1, GPBP1L1, ENSG00000274086, PCHILR, ENSG00000196295, HOXD9, RAB11A, ERGIC2, PRKAB2, AP1S2, AP001363.2, RPAP1, ENSG00000279913, IGSF9B, GTPBP2, AC099811.4, SPICE1, ENSG00000233396, ENSG00000186448, NEK6, COCH-AS1, ENSG00000280400, ZNF829,
DEPDC1, ENSG00000231188, ENSG00000253639, SNORD18A, KIFC1, ENSG00000273701, FBRSL1, EIF4G1, PMF1, DCTN1, OSCAR, NIN, ENSG00000235084, FALEC, LZTS3, AC008115.1, GTF3C4, TMEM244, TTLL12, TINF2, HMGA1, NICOL1, ZNF182, SLC38A2, GALM,
PAQR8, AC135050.5, LINC00993, POLR3K, RPS2, FAM117B, UBE3D, SBK1, LINC02240, C1orf216, AHNAK2, GMFG, AC006581.2, AL139383.1, ENSG00000263934, SRRM4, MRPL20-AS1, FAM216A, DBR1, ACP3, COG3, BAG2, PEX7, CLNK, PLA2G15,
HSPB6, MRPL17, TGOLN2, AC016027.1, EMILIN2, HAUS4, DUSP12, TMEM198, ENSG00000257830, ENSG00000259687, ABCF3, HSPB3, LOC107985020, G0S2, SUSD5, ADAMTS9, NCOA7, CSNK1G1, ENSG00000256083, MATCAP1, LINC00658, CELF1, LMTK1, CDKL5, ENSG00000259108,
TEX9, STPG2, AL137802.2, NOXO1, AC008982.2, COL9A2, ZNF354A, SLC18B1, TOP2B, PDE4DIPP6, CHKB, AL137060.3, HDAC6, ENSG00000273189, ZNF205, ENSG00000214347, MIR583HG, ZNF596, NAV2, CEBPZ, LINC02897, DNAJC8, NRXN1, AC108025.1, KIF11,
CPNE6, ARAP3, DARS1, AL137002.1, FAM185A, MT-TK, NPHP1, NOC3L, RHOBTB3, LINC02800, LOC105374042, SULT6B1, SPG21, SGMS2, MAPK8IP3, CCDC110, CELSR2, HADH, ENSG00000259475, RGS14, RNA5SP146, SNORD37, MAGOH, PI16, ENSG00000174912,
BRME1, ENSG00000256594, ZNF513, PPP1R13B, MYBPHL, INTS6L-AS1, RANBP10, IL6ST-DT, MIR4527HG, RGS20, SCAPER, UQCC5, AC131235.3, ENSG00000279348, AC010883.1, NUP214, BBIP1, PFKFB3, BIN3, SNORD101, SLC26A6, LINC01558, CHRNB1, PTGS2, ZBTB24,
NCOR2, ROBO1, ENSG00000272410, ENSG00000219284, UBQLN2, LRP5L, ENSG00000228430, ENSG00000274500, IP6K1, SH3RF2, ENSG00000267022, EIF1AY, RBL2, PRSS51, CHD4, SNRPF, AL135746.1, EXD3, CCDC180, SLC25A3, ICMT, NAA38, TIGD4, ANKRD36B, STAG3L5P,
Z93930.2, LOC100421347, ENSG00000224616, SDR39U1, FARP2, AP000936.1, MLLT10, CCN5, TUBD1, C1orf122, MYO7A, ZNF468, HUNK, RNU2-37P, NTSR1, ETV6, ENSG00000254670, TMC5-AS1, ACP6, ENSG00000278200, SLC25A15, SCN4B, ZBTB17, ENSG00000272994, GSTO1,
TMX2, FAM171A1, KTN1, PTRHD1, ENSG00000223396, ABCA7, SLC43A1, PNRC2, LINC01348, AC098484.2, LURAP1L-AS1, TRAPPC2L, DKK3, TOM1L2, RPL4, ZRANB2, ENSG00000258675, SCRT1, CCND3, MTM1, STRA6, AC106706.1, UNC119, TCEA3, RPL24P7,
CERS6, AHCYL2, ENAM, CKM, NCKAP5L, HLA-B, TTC39C-AS1, AC090912.3, PHAX, GPRIN3, RBM12B-AS1, RAP1A, PNPO, DPP8, ENSG00000278999, EML6, TMEM187, LOC101928392, AHDC1, PYGO1, ENSG00000213210, WDR3, SIKE1, GNG4, CNTNAP5-DT,
ENSG00000259826, PDXDC2P, PDE6B, RPL35, ASNSD1, BST2, KLC2, OXA1L-DT, ODF2L, LRRC37A3, TMEM229A, SNHG12, ASH1L, TRIM36, PCBD2, MED18, MPP1, HTATSF1, TAGAP-AS1, MYO5C, SGSM3, ABHD11, ENSG00000253335, STEEP1, WDR26,
DNAL1, PRPF4, SAT1, LOC124900275, KLHL21, ENSG00000224093, NECAB1, PTRH2, CDK13, GRAMD4, TREML2, HMGB3, AC096920.1, DPP7, REV1, SNORA21, C20orf96, LOC122526780, LOC124900638, LINC02381, BHLHE41, HMGN3-AS1, POC1B-GALNT4, NR1H4, WASH3P,
RNU6-784P, WDCP, AP4B1, DBP, LINC02532, AC110285.6, UBE2S, AC114760.2, KIAA1958, SEM1, CTH, ATP5MJ, ENSG00000245059, GPR157, LRRC30, FBXO25, PPP1R16A, VCPIP1, TIMELESS, SPIN1, DIPK1B, SPATA20, RTN4R, GCNA, NBPF9,
U2AF1L4, DENND5A, AC113189.1, RPL26L1-AS1, NLE1, EFCAB7, BORCS8, SPART, GBA2, STEAP2-AS1, ENSG00000228616, SNORA52, AKIRIN1, C8orf76, FOXK1, FDX1, ENSG00000259171, MRPL58, ENSG00000248444, EEIG2, DPEP1, RWDD2B, IHO1, ENSG00000234571, ALDH1A1,
PRKCZ-DT, MATN1, GSDMA, MRPS22, PDPK1, CD8A, ACBD3, FBXL19, ENSG00000204904, AARS1, SLITRK1, ICE2, IL4I1, AC010325.2, AC004233.2, CD37, COL25A1-DT, AC103591.3, AC100791.1, CEP19, AAGAB, ZC3H15, ADCY6-DT, ZNF599, ENSG00000279469,
SLC10A7, NDUFB4P2, TSPAN7, KRABD1, LOC101929536, ORC3, ENSG00000278144, C9, LARP7, ENSG00000251079, CASP8, ENSG00000228624, GALT, AL049874.3, RPL21P50, SCARNA2, SERBP1, MARS2, HOTAIRM1, DONSON, SF3B1, RAB3GAP1, ENSG00000281112, ZNF446, UFSP1,
LOC124900375, PLEKHM1P1, THOP1, TMED1, RUMY2, ADAMTSL4, CDC27, SURF2, AC005224.1, ENSG00000213160, LAMTOR3, KANSL3, SERTAD1, RNFT1-DT, ATP6V0A1, L3MBTL3, ISLR2, C17orf67, SLC30A6, NOP53, LINC01433, Z99774.1, ENSG00000225264, SUOX, LNX1,
LINC02777, LNCTAM34A, ZNF627, ENSG00000255965, PSMB10, TRAPPC9, RSAD1, AMMECR1L, TRBC2, TADA2B, TRAF3IP2-AS1, CEPT1, Z95114.4, ZNF141, CHRNE, AL049833.1, HECA, DECR2, FOXL1, KIF23-AS1, ARHGAP31-AS1, RNU6-1167P, PMFBP1, NADK2, EBF3,
IGBP1, ARID4A, LRRC63, PIP5K1A, RBBP8NL, AC113331.1, RANBP6, CCDC83, UBE2M, PGAM5, Z82244.2, AC007637.1, TENT5C-DT, ETS2, TRCR1, FAM234B, ENSG00000254192, ENSG00000254680, ORC6, ENSG00000256151, BPTF, COQ4, SNHG31, TRBV6-4, FAT1,
DNAJB13, AL512604.3, ENSG00000198106, IL4R, SP7, TRIM67, UBTD1, ENSG00000272525, DTNA, TRAF2, FNDC3A, CRTAP, URB2, AL078612.1, CCDC24, NRSN1, CTDSP1, GRWD1, MTX1, SYS1-DBNDD2, ATP6V0D1, FMO2, ANKRD27, ENSG00000280254, RNVU1-4,
WDR11, PRXL2A, MRPS17, DDX49, ENSG00000256209, LRTM1, PGM5, AC010547.2, ZNF697, ACVR1C, HOOK3, AC120498.9, ENSG00000199883, RAE1, LOC102723324, GRK2, AL136172.1, ENSG00000225386, ZNF765, IGF2BP2, FBXL5, ENSG00000254363, NARS2-AS1, LINC00929, HSDL2,
TEX14, BRDT, MDH1B, MTND3P13, PEPD, AK8, ABCC4, ZNF644, INTS15, ENSG00000226804, MIR3170, MIR9-1HG, GRAMD1B, ENSG00000260806, ZBTB10, CCDC13, FAAP100, CLINT1, TM9SF2, MKLN1-AS, DTD1, NFIB-AS1, BLACAT1, FAM181B, ARMC9,
ERLN, AC073389.1, GPAT3, PCNX4-DT, AL162741.1, TFR2, SNAP25, GABRB3, SIX3-AS1, ADGRL1-AS1, LOC101927609, DDOST, EIF3M, CAV1, TCERG1, RAB11FIP1, KRABD5, FBXL17, GPA33, ART4, TTC24, NUDT18, B3GNT5, MINDY1, SNHG25,
MICU1, MYCBP2-AS1, NEGR1, ENSG00000282988, XKR4, RAI14, LYRM4, MYO15B, IFT81, SLC13A2, GNAQ, SZT2, KANK4, LOC105274304, NBPF26, AP001893.1, ENSG00000219387, PPTC7, ENSG00000159216, ZNF497, ARFGAP3, ENSG00000279886, SLC35F5, ENSG00000218173, TRBV2,
SFT2D1, PMF1-BGLAP, PARP6, LINC00921, AL157400.4, HDDC3, PITPNA, CDK3, ENSG00000272523, NAE1, SENP6, RABGAP1, RCC1L, AC105137.2, ZBTB33, PPP1R2, FAM133A, SPSB1, ENSG00000224441, ENSG00000277460, ENSG00000223873, SSBP3, COX5A, GPR199P, MTFR2,
CIMIP6, FGF17, LINC02139, RNU6ATAC22P, AMBP, FLOT2, SGPL1, RUSF1, SNORA26, UBE2L5, MIR4734, ENSG00000274579, TRIAP1, AC012613.2, CNTN2, ENSG00000233860, ENSG00000269473, SNORD49A, N4BP2L2-IT2, MRPS18C, AC104758.4, ULBP1, MECOM, RN7SKP286, ENSG00000279005,
SRSF3, MLLT11, ENSG00000254762, ENSG00000177447, SNX11, TMEM87A, ATG10, AL162171.3, TIMM10B, GRID2, RPL17P15, GBP1, ZFY, RPL7AP10, BLCAP, UBAC1, LOC124902629, ATP6V0D2, CA4, AC006449.6, TMPO-AS1, ANTXR1, AC009065.7, ZNF556, GPR137,
RNA5SP45, RMND5A, AL583804.1, SHPRH, SRSF9, PPFIA3, C19orf73, DRC2, AC015813.1, ZNF692-DT, LOC105376219, TBX20, PPM1D, ENTPD7, FMR1, ENSG00000215237, ZNF800, ADA2, TEN1, IL12A, ACO1, OXA1L, TRAPPC10, FGF12-AS2, ITGB7,
SEC23B, MNAT1, RNF214, LOC100420864, SLC25A11, IDH2, TIA1, NFATC1, CHMP6, SLC9A6, GPR4, AL133215.1, AC090425.3, AC093152.1, GH1, HPS5, SLC17A7, CRACR2A, HERPUD2-AS1, HECTD2, ENSG00000278922, AC008655.2, LNCSRLR, MYRIP, PRPSAP1

Factor: NEUROD1 (neuronal differentiation 1)
